microRNA: rno-miR-196b-5p
Species: Rattus norvegicus
Database: miRDB v6.0
Method: targets predicted by MirTarget, scored from 50 to 100; a score above 80 is most likely real

Predicted targets, score 80 to 90 (17):
Bola1, Rdx, Atp7b, Pnpo, Hoxc8, Ap4s1, Aqp4, Nxpe3, D2hgdh, Polr3d, Nme4, Vsnl1, Elavl4, Chd6, Kcnab1, Mgat4a, Art2b

Predicted targets, score 90 to 100 (9):
Ccdc47, Eri2, Fnip1, Gata6, Gpr155, Hoxb7, Ptprc, Vcan, Zmynd11
